microRNA set: positive regulation of bone development
Species: Homo sapiens
Database: miEAA, miRPathDB GO Biological process mature

microRNAs (1):
- hsa-miR-1226-5p
